# lawn leaving reduced

Organism: Caenorhabditis elegans
Source: WormBase phenotype annotations

Animals exhibit a reduced rate of lawn/food leaving events, compared to controls.

Genes whose perturbation gives this phenotype (4):
- ZK1290.18 (ncRNA): (allele) WBPaper00053007
- daf-22 (Non-specific lipid-transfer protein-like 2): (allele) WBPaper00053007
- 21ur-14885 (ncRNA): (allele) WBPaper00053007
- tph-1 (Biopterin-dependent aromatic amino acid hydroxylase family profile domain-containing protein): (allele) WBPaper00053007

Identifier: WBPhenotype:0002540
Synonyms: food leaving reduced
Parent terms: is a lawn leaving behavior variant
